diacylglycerol diphosphate phosphatase activity
Homo sapiens, Gene Ontology annotations

Catalysis of the reaction: a 1,2-diacyl-sn-glycerol 3-diphosphate + H2O = a 1,2-diacyl-sn-glycerol 3-phosphate + phosphate.

Identifier: GO:0000810
Synonyms: DGPP phosphatase activity; DGPP phosphohydrolase activity; diacylglycerol pyrophosphate phosphatase activity
Parent terms: is a pyrophosphatase activity
Aspect: molecular function
Evidence codes: IDA direct assay; IEA electronic annotation; ISS sequence or structural similarity

Genes annotated directly (3):
- PLPP1 (phospholipid phosphatase 1): enables, IEA; ISS
- PLPP4 (phospholipid phosphatase 4): enables, IDA PMID:17590538; IEA
- PLPP5 (phospholipid phosphatase 5): enables, IDA PMID:17590538; IEA
